# racemase and epimerase activity, acting on carbohydrates and derivatives

Organism: Candida dubliniensis CD36
Source: Gene Ontology annotations
Aspect: molecular function
Evidence codes: IEA electronic annotation

Catalysis of a reaction that alters the configuration of one or more chiral centers in a carbohydrate molecule.

Genes annotated directly (1):
- CD36_70360 (ribulose-phosphate 3-epimerase): enables, IEA

Identifier: GO:0016857
Parent terms: is a racemase and epimerase activity
